Organism: Canis lupus familiaris
Source: Gene Ontology annotations
Aspect: molecular function
Evidence codes: IBA biological aspect of ancestor; IEA electronic annotation

Genes annotated directly (1):
- ADH4 (alcohol dehydrogenase 4 (class II), pi polypeptide): enables, IEA

Genes annotated directly: enables, IBA (5):
- A0A8I3RZB1
- AKR1C3 (aldo-keto reductase family 1, member C3 (3-alpha hydroxysteroid dehydrogenase, type II))
- LOC119874618 (aldo-keto reductase family 1 member D1)
- AKR1B1 (aldo-keto reductase family 1 member B)
- AKR1E2 (aldo-keto reductase family 1 member E2)

GO term: aldose reductase (NADPH) activity
Catalysis of the reaction: an alditol + NADP+ = an aldose + NADPH + H+.
Identifier: GO:0004032
Synonyms: alditol:NADP+ 1-oxidoreductase activity
Parent terms: is a alcohol dehydrogenase (NADP+) activity
